# PMC4833425 F6

Organism: Homo sapiens
Source: Enrichr library PFOCR Pathways 2023
Set type: genes read from a pathway figure of a published paper
Resource: https://pfocr.wikipathways.org/

Genes (12):
- FAS (Fas cell surface death receptor)
- GHSR (growth hormone secretagogue receptor)
- IL13 (interleukin 13)
- IL13RA2 (interleukin 13 receptor subunit alpha 2)
- SMAD4 (SMAD family member 4)
- SMAD6 (SMAD family member 6)
- SMAD7 (SMAD family member 7)
- TGFB1 (transforming growth factor beta 1)
- TGFB2 (transforming growth factor beta 2)
- TGFB3 (transforming growth factor beta 3)
- TNF (tumor necrosis factor)
- TRAF6 (TNF receptor associated factor 6)

Study: PMC4833425
